Organism: Xenopus laevis
Source: Alliance of Genome Resources disease annotations
Evidence codes: IEA electronic annotation

Associated genes (2):
- cntnap2.L (contactin associated protein 2 L homeolog): implicated via orthology, IEA based on CNTNAP2 (Hsa)
- cntnap2.S (contactin associated protein 2 S homeolog): implicated via orthology, IEA based on CNTNAP2 (Hsa)

Further genes annotated to more specific terms (9):
dcdc2.L, dcdc2.S, dnaaf4.L, drd4.L, drd4.S, foxp2.L, foxp2.S, stim1.L, stim1.S

Disease: reading disorder
A learning disability involing difficulty reading resulting primarily from neurological factors which affect any part of the reading process.
Identifier: DOID:13365
Synonyms: reading disorders
Parent terms: is a learning disability
Child terms with annotated genes: dyslexia (9)
